Organism: Homo sapiens
Source: Harmonizome dataset ENCODE Transcription Factor Binding Site Profiles (part 1 of 3)
Set type: transcription factor binding site profile
Association: gene-transcription factor binding site profile associations by binding of transcription factor near transcription start site of gene in cell line
Measurement: transcription factor DNA-binding by ChIP-seq

Genes (7490):
A2ML1 A4GALT AAA1 AAAS AADAT AAMDC AAMP AANAT AARD AARS2 AARSD1 AASDHPPT AASS ABCA1 ABCA15P ABCA17P ABCA2 ABCA3 ABCB10 ABCB6 ABCB7 ABCB8 ABCC10 ABCC4 ABCC5
ABCD1 ABCD4 ABCE1 ABHD12 ABHD13 ABHD14A ABHD14A-ACY1 ABHD14B ABHD15 ABHD17C ABHD18 ABHD3 ABHD4 ABHD5 ABHD6 ABHD8 ABI1 ABITRAM ABLIM3 ABR ABT1 ABTB2 ABTB3 ACAA1 ACACA
ACAD11 ACAD8 ACADVL ACAP3 ACAT1 ACBD4 ACBD5 ACBD6 ACBD7 ACCS ACER2 ACER3 ACHE ACIN1 ACKR3 ACO1 ACOT1 ACOT11 ACOT13 ACOT2 ACOT7 ACOX1 ACP2 ACRV1 ACSF2
ACSL1 ACSL3 ACSM1 ACSS2 ACTB ACTC1 ACTG1 ACTL10 ACTL6A ACTL8 ACTN1 ACTR1A ACTR1B ACTR3B ACTR8 ACVR1 ACVR1C ACVR2A ACY1 ACYP2 ADA ADAM12 ADAM15 ADAM17 ADAM19
ADAM23 ADAM30 ADAM32 ADAMTS1 ADAMTS10 ADAMTS12 ADAMTS14 ADAMTS15 ADAMTS16 ADAMTS17 ADAMTS19 ADAMTS2 ADAMTS3 ADAMTS4 ADAMTS5 ADAMTS6 ADAMTS7 ADAMTS8 ADAMTS9 ADAMTS9-AS2 ADAMTSL2 ADAMTSL4 ADAMTSL5 ADAP1 ADCK1
ADCK5 ADCY1 ADCY4 ADCY5 ADCY9 ADD2 ADGRA3 ADGRB2 ADGRB3 ADGRG2 ADGRG6 ADIPOR1 ADIRF ADISSP ADK ADM ADM5 ADNP ADORA1 ADORA2B ADPGK ADPRHL1 ADPRM ADPRS ADRA1B
ADRA1D ADRA2A ADRA2B ADRA2C ADRB3 ADRM1 ADSL ADSS1 ADSS2 AEN AFAP1 AFDN AFDN-DT AFF1 AFG1L AFG3L2 AFMID AFP AFTPH AGAP11 AGAP3 AGBL3 AGBL5 AGFG1 AGMAT
AGO1 AGO2 AGPAT2 AGRN AHCY AHCYL1 AHDC1 AHNAK AHSA1 AHSA2P AHSG AIF1L AIG1 AIMP2 AIPL1 AIRE AIRIM AJAP1 AJM1 AJUBA AK3 AK9 AKAP1 AKAP17A AKAP5
AKAP8L AKIRIN2 AKR1B1 AKR1B15 AKR1C2 AKR1E2 AKTIP ALAD ALCAM ALDH1A2 ALDH1B1 ALDH1L2 ALDH3A2 ALDH3B1 ALDH5A1 ALDH6A1 ALDH7A1 ALDH9A1 ALG10 ALG10B ALG11 ALG12 ALG13 ALG1L1P ALG2
ALG3 ALG5 ALG6 ALG9 ALK ALKAL2 ALKBH1 ALKBH2 ALKBH4 ALKBH5 ALKBH8 ALMS1 ALOXE3 ALPK3 ALPL ALS2CL ALX4 ALYREF AMACR AMDHD1 AMER1 AMER3 AMFR AMIGO2 AMIGO3
AMN1 AMOTL1 AMPD3 AMZ1 ANAPC10 ANAPC11 ANAPC2 ANAPC4 ANAPC7 ANGEL1 ANGPT1 ANGPTL2 ANGPTL4 ANGPTL5 ANK3 ANKAR ANKFY1 ANKH ANKHD1 ANKHD1-EIF4EBP3 ANKIB1 ANKLE1 ANKMY1 ANKRD10 ANKRD11
ANKRD13B ANKRD13D ANKRD16 ANKRD17 ANKRD18A ANKRD18B ANKRD18DP ANKRD19P ANKRD2 ANKRD20A1 ANKRD20A2P ANKRD20A3P ANKRD20A4P ANKRD20A5P ANKRD30BL ANKRD31 ANKRD36 ANKRD36B ANKRD39 ANKRD44 ANKRD46 ANKRD50 ANKRD52 ANKRD53 ANKRD6
ANKRD63 ANKRD65 ANKS6 ANLN ANO1 ANO3 ANO6 ANO9 ANP32B ANP32E ANTKMT ANTXR1 ANTXR2 ANXA11 ANXA2 ANXA2P2 ANXA2R ANXA4 ANXA5 ANXA7 AOC2 AOX1 AP1AR AP1G2 AP1S2
AP1S3 AP2A2 AP3B1 AP3M1 AP3M2 AP3S1 AP4B1 AP4E1 AP5M1 AP5S1 APAF1 APBA1 APBA2 APBA3 APBB1 APBB2 API5 APLF APLN APLP2 APMAP APOA1 APOA5 APOB APOBEC3B
APOBEC3C APOE APOL2 APOO APP APPL2 APRT AQP11 AQP3 AQP6 AQP7 AQP7P1 AQR ARAF ARAP1 ARB2A ARF1 ARF3 ARF4 ARF5 ARF6 ARFGAP2 ARFIP1 ARFRP1 ARG2
ARHGAP10 ARHGAP12 ARHGAP19 ARHGAP19-SLIT1 ARHGAP20 ARHGAP21 ARHGAP22 ARHGAP23 ARHGAP26 ARHGAP27 ARHGAP29 ARHGAP4 ARHGAP42 ARHGAP5 ARHGAP5-AS1 ARHGDIA ARHGEF1 ARHGEF12 ARHGEF16 ARHGEF17 ARHGEF2 ARHGEF39 ARHGEF40 ARID1B ARID2
ARID4B ARID5B ARIH1 ARIH2 ARIH2OS ARK2N ARL15 ARL2 ARL2-SNX15 ARL2BP ARL3 ARL4A ARL4C ARL5C ARL6IP1 ARL6IP4 ARL6IP6 ARL8B ARMC10 ARMC12 ARMC5 ARMCX5 ARMCX5-GPRASP2 ARMCX6 ARPC1A
ARPC3 ARPC5L ARPP19 ARRB1 ARRB2 ARRDC1-AS1 ARRDC3 ARSB ARSI ARSJ ARSK ART4 ARTN ARV1 ASAH1 ASAP1 ASAP2 ASAP3 ASB6 ASB8 ASB9P1 ASF1A ASF1B ASGR1 ASIC1
ASNS ASNSD1 ASPHD1 ASTL ASXL2 ATAD1 ATAD2 ATAD2B ATE1 ATF1 ATF4 ATF7IP ATG101 ATG12 ATG13 ATG16L1 ATG16L2 ATG2A ATL1 ATL2 ATL3 ATM ATMIN ATN1 ATOH7
ATOH8 ATOSA ATOSB ATOX1 ATP10D ATP11A ATP13A1 ATP1A1 ATP1B1 ATP1B3 ATP2A2 ATP2B4 ATP5F1D ATP5F1E ATP5MC2 ATP5MC3 ATP5ME ATP5MJ ATP5MK ATP5PD ATP5PF ATP6V0A1 ATP6V0B ATP6V0C ATP6V0CP3
ATP6V0D1 ATP6V0E1 ATP6V0E2 ATP6V1A ATP6V1D ATP6V1F ATP6V1G1 ATP6V1G2 ATP7A ATP7B ATP8A1 ATP8B1 ATP8B2 ATP8B3 ATP9A ATP9B ATPAF2 ATRNL1 ATXN1 ATXN2L ATXN3 ATXN7L1 ATXN7L3 ATXN7L3B AURKAIP1
AVIL AVPI1 AVPR1A AXDND1 AXIN1 AXIN2 AZGP1P1 AZI2 AZIN1 B2M B3GALNT2 B3GALT4 B3GALT6 B3GAT2 B3GAT3 B3GLCT B3GNT2 B3GNT7 B3GNT9 B4GALNT1 B4GALT1 B4GALT4 B4GALT5 B4GALT6 BACC1
BACE1 BACE2 BACH2 BAD BAG1 BAG2 BAG3 BAHD1 BAIAP2 BAIAP2L1 BAK1 BAMBI BANF1 BANK1 BANP BAP1 BARX2 BASP1 BASP1-AS1 BATF2 BATF3 BAZ1A BAZ2A BBIP1 BBOF1
BBS10 BBS12 BBS5 BCAM BCAP29 BCAP31 BCAR3 BCAS4 BCAT1 BCL11A BCL11B BCL2 BCL2L1 BCL2L11 BCL2L12 BCL2L13 BCL6B BCL7C BCL9 BCLAF1 BCO2 BCR BCRP2 BCS1L BDH2
BDKRB1 BDNF BDNF-AS BDP1 BECN1 BEND3 BEND6 BEST4 BEX3 BGN BHLHE40 BHLHE41 BHMT BICC1 BICD1 BICD2 BICDL1 BICDL2 BICDL3P BICRA BICRAL BIK BIN1 BIRC2 BIRC3
BIRC7 BIVM BLID BLM BLOC1S3 BLOC1S4 BLOC1S5 BLOC1S5-TXNDC5 BLTP2 BLTP3A BLVRB BMF BMP1 BMP2 BMP2K BMP4 BMP6 BMPER BMPR1A BMPR1B BNC2 BNIP1 BNIP2 BNIP3L BOC
BOD1 BOD1L1 BOLA3 BOLA3-DT BOLL BORCS5 BORCS6 BPGM BPI BPIFA2 BPTF BRAF BRAT1 BRCA1 BRD3OS BRD4 BRD7 BRD8 BRF2 BRIX1 BRMS1 BRMS1L BRPF3 BRSK2 BRWD1
BRWD1-AS1 BRWD3 BTBD1 BTBD17 BTBD18 BTBD19 BTBD3 BTBD6 BTBD7 BTC BTD BTF3 BTG1 BTG2 BTN2A3P BTRC BUB1 BUB3 BYSL BZW1 C10orf88 C11orf16 C11orf24 C11orf68 C11orf86
C12orf42 C12orf56 C12orf57 C12orf71 C12orf75 C14orf119 C14orf132 C15orf40 C15orf61 C16orf86 C16orf95 C18orf54 C19orf12 C19orf44 C19orf73 C1GALT1 C1orf115 C1orf122 C1orf220 C1orf35 C1orf50 C1orf52 C1orf54 C1orf56 C1QB
C1QBP C1QC C1QL3 C1QL4 C1QTNF1 C1R C1RL C1RL-AS1 C1S C20orf203 C20orf96 C21orf58 C2CD3 C2CD4A C2CD5 C2orf42 C2orf81 C3orf18 C3orf36 C3orf49 C3orf80 C4orf46 C5orf15 C5orf22 C6orf89
C7orf57 C8G C8orf82 C9orf163 C9orf40 C9orf43 C9orf50 C9orf78 CA11 CA13 CA2 CAAP1 CAB39 CAB39L CABCOCO1 CABLES2 CACHD1 CACNA1A CACNA1C CACNA1H CACNA1S CACNA2D1 CACNB3 CACYBP CAD
CADM1 CADPS2 CAGE1 CALB2 CALCB CALHM5 CALM2 CALR CALR3 CAMK1D CAMK2D CAMK4 CAMKK1 CAMLG CAMSAP1 CAMTA1 CAMTA2 CAP1 CAPG CAPN1 CAPN10 CAPN15 CAPN5 CAPN7 CAPRIN2
CAPSL CAPZA2 CARD19 CARD6 CARD9 CARHSP1 CARINH CARM1 CARMIL1 CARMIL2 CARMN CARNMT1 CARS1 CARS2 CASC2 CASD1 CASK CASKIN1 CASKIN2 CASP10 CASP2 CASP3 CASP6 CASP7 CASP8
CASP9 CASTOR1 CASTOR3P CATIP CATSPER4 CATSPERD CATSPERG CATSPERT CATSPERZ CAV1 CBFA2T2 CBFB CBL CBLL1 CBLN1 CBLN2 CBR4 CBS CBX2 CBX3P2 CBX4 CBX6 CBX8 CBY3 CC2D1B
CC2D2B CCBE1 CCDC102A CCDC107 CCDC110 CCDC117 CCDC124 CCDC127 CCDC142 CCDC144A CCDC144BP CCDC144CP CCDC144NL CCDC148 CCDC149 CCDC150 CCDC159 CCDC171 CCDC174 CCDC175 CCDC178 CCDC18 CCDC184 CCDC24 CCDC28B
CCDC38 CCDC39 CCDC42 CCDC47 CCDC59 CCDC6 CCDC63 CCDC66 CCDC69 CCDC7 CCDC71L CCDC73 CCDC80 CCDC83 CCDC85A CCDC85B CCDC87 CCDC88A CCDC88C CCDC90B CCDC92 CCDC97 CCDC9B CCER1 CCL1
CCL27 CCM2 CCN1 CCN2 CCN3 CCNA2 CCND1 CCNDBP1 CCNE2 CCNF CCNI2 CCNJ CCNK CCNL1 CCNL2 CCNP CCNQ CCNT2 CCNYL1 CCP110 CCPG1 CCR1 CCR10 CCS CCSER2
CCT2 CCT3 CCT6A2P CCT7 CCZ1 CCZ1B CD14 CD160 CD164 CD200 CD209 CD274 CD276 CD2AP CD2BP2 CD300LB CD300LG CD38 CD47 CD55 CD58 CD6 CD80 CD82 CD83
CD8A CD99P1 CDA CDADC1 CDAN1 CDC14A CDC14B CDC20 CDC20B CDC25B CDC26 CDC34 CDC37 CDC37L1 CDC40 CDC42BPA CDC42BPG CDC42EP1 CDC42EP2 CDC42EP4 CDC42EP5 CDC42SE1 CDC42SE2 CDC50A CDC50B
CDC7 CDC73 CDCA4 CDCA7 CDCA8 CDH11 CDH13 CDH2 CDH23 CDH24 CDH4 CDHR2 CDIN1 CDIP1 CDIPT CDK13 CDK14 CDK17 CDK20 CDK2AP1 CDK2AP2 CDK3 CDK5 CDK5RAP1 CDK5RAP3
CDK8 CDK9 CDKL4 CDKN1C CDKN2A CDKN2A-AS1 CDKN2AIP CDKN2B CDKN2B-AS1 CDKN2C CDKN2D CDKN3 CDON CDPF1 CDR2L CDRT15P3 CDS2 CDV3 CDX1 CDYL2 CEACAM1 CEACAM3 CEACAM5 CEACAM6 CEACAM8
CEBPA CEBPB CEBPD CEBPE CEBPG CEBPZ CELF1 CELF5 CELSR1 CELSR3 CEMIP CEMIP2 CEMP1 CENATAC CENPA CENPB CENPF CENPH CENPL CENPN CENPO CENPS CENPS-CORT CENPV CEP104
CEP112 CEP120 CEP126 CEP135 CEP162 CEP19 CEP192 CEP20 CEP350 CEP43 CEP57 CEP57L1 CEP70 CEP85 CEP95 CERCAM CERK CERS1 CERS5 CERS6 CES3 CES4A CETN3 CETN4P CFAP126
CFAP161 CFAP184 CFAP20 CFAP251 CFAP276 CFAP299 CFAP410 CFAP418 CFAP52 CFAP58 CFAP68 CFAP69 CFAP77 CFAP90 CFAP97 CFAP97D1 CFD CFL1P1 CFLAR CFLAR-AS1 CFP CGB1 CGB2 CGB7 CGRRF1
CHAC1 CHAC2 CHAF1A CHCHD10 CHCHD4 CHCHD5 CHCHD6 CHCT1 CHD1L CHD2 CHD3 CHD4 CHD5 CHD7 CHD9 CHDH CHEK1 CHGB CHLSN CHMP4A CHMP5 CHMP6 CHN1 CHP1 CHPF
CHPT1 CHRAC1 CHRDL2 CHRM1 CHRNA1 CHRNA3 CHRNA5 CHRNA7 CHRND CHRNE CHST11 CHST12 CHST13 CHST2 CHST3 CHST7 CHSY1 CHSY3 CHUK CIAO1 CIAO2A CIAO3 CIART CIB1 CIB2
CIBAR1 CIBAR1-DT CIDEB CILK1 CILP CIMIP2C CIMIP5 CIMIP6 CIROZ CISD2 CISD3 CISH CITED2 CITED4 CIZ1 CKAP4 CKAP5 CKB CKLF CKLF-CMTM1 CKS1B CLASP2 CLCF1 CLCN2 CLCN3
CLDN1 CLDN11 CLDN2 CLDN23 CLDN6 CLEC11A CLEC12B CLEC14A CLEC16A CLGN CLIC4 CLIP1 CLMB CLN3 CLOCK CLPB CLSPN CLTA CLTB CLTCL1 CLU CLUHP3 CLYBL CMAHP CMC2
CMIP CMKLR1 CMPK1 CMPK2 CMSS1 CMTM2 CMTM3 CMTM4 CMTM8 CMTR1 CMTR2 CNDP2 CNEP1R1 CNIH1 CNKSR3 CNMD CNN3 CNNM2 CNNM3 CNNM4 CNOT10 CNOT11 CNOT3 CNOT4 CNOT6
CNOT6L CNOT7 CNOT8 CNPPD1 CNPY1 CNPY2 CNR1 CNTD1 CNTFR CNTNAP1 CNTNAP5 CNTROB COA1 COA3 COA5 COBLL1 COCH COG1 COG2 COG3 COG8 COIL COL11A1 COL12A1 COL13A1
COL14A1 COL15A1 COL16A1 COL18A1 COL19A1 COL1A1 COL1A2 COL20A1 COL21A1 COL23A1 COL26A1 COL27A1 COL4A1 COL4A2 COL5A1 COL5A2 COL6A1 COL6A2 COL6A4P1 COL8A1 COL8A2 COL9A2 COLCA1 COLEC11 COLGALT1
COLGALT2 COMMD2 COMMD7 COMMD8 COMTD1 COP1 COPRS COPS4 COPS7B COPS8 COPZ1 COPZ2 COQ10A COQ10B COQ2 COQ6 COQ8B CORIN CORO1C CORO2A CORO2B COTL1 COX14 COX15 COX18
COX20 COX4I1 COX6A1 COX6C COX7A2L COX7B COX8A COXFA4L2 COXFA4L3 CPE CPEB1 CPEB2 CPEB3 CPED1 CPLANE2 CPN2 CPNE2 CPNE3 CPNE4 CPNE5 CPNE7 CPNE8 CPS1-IT1 CPSF1 CPSF3
CPSF7 CPT1C CPT2 CPZ CRABP2 CRACR2A CRADD CRB2 CRBN CRCP CREB1 CREB3 CREB3L1 CREB3L2 CREB3L4 CREB5 CREBBP CREBRF CREBZF CREG2 CRELD1 CRELD2 CREM CRH CRIM1
CRIP1 CRIP3 CRIPT CRISPLD1 CRK CRKL CRLF3 CRLS1 CRMA CRNDE CROT CRPPA CRTAP CRTC1 CRTC2 CRTC3 CRY1 CRY2 CRYBB2P1 CRYBG1 CRYM CRYZ CSAD CSDE1 CSF3
CSGALNACT2 CSHL1 CSK CSMD3 CSNK1A1 CSNK1G1 CSNK1G2 CSNK2A2 CSPP1 CSRNP1 CSRNP2 CSRP2 CST9 CSTF2 CSTF3 CT45A1 CT45A6 CT62 CTBP1 CTBP1-DT CTBP2 CTBS CTCF CTCFL CTDNEP1
CTDP1 CTDSP1 CTDSPL2 CTHRC1 CTIF CTNNA1 CTNNA2 CTNNA3 CTNS CTPS1 CTR9 CTRL CTSA CTSC CTSL CTSO CTTNBP2 CTTNBP2NL CTXN1 CUEDC1 CUEDC2 CUL4A CUL5 CUL7 CUTC
CUX1 CX3CL1 CXADR CXCL1 CXCL12 CXCL2 CXCL3 CXCL5 CXorf38 CXorf58 CXXC1 CXXC5 CYB561 CYB561D1 CYB5A CYB5D1 CYB5R1 CYB5R3 CYB5R4 CYBRD1 CYC1 CYLD CYP1B1 CYP20A1 CYP26A1
CYP26C1 CYP27B1 CYP2A6 CYP2R1 CYP2U1 CYP39A1 CYP3A7 CYP46A1 CYP4V2 CYP51A1 CYREN CYRIB CYS1 CYSTM1 CYTH3 CYTH4 CYTL1 D2HGDH DAAM1 DAAM2 DAB1 DAB2 DACT1 DACT3 DAD1
DAGLA DALRD3 DAPK2 DAPK3 DARS2 DAZAP1 DBF4 DBIL5P DBNDD2 DBNL DBP DCAF12 DCAF15 DCAF17 DCAF5 DCBLD1 DCC DCLK2 DCLK3 DCLRE1A DCLRE1B DCLRE1C DCTD DCTN1 DCTN2
DCTN6 DCTPP1 DCUN1D4 DCXR DDAH1 DDAH2 DDB1 DDHD1 DDHD2 DDIAS DDIT3 DDIT4 DDOST DDR2 DDX10 DDX11L10 DDX11L2 DDX18 DDX20 DDX21 DDX23 DDX28 DDX3X DDX42 DDX46
DDX47 DDX5 DDX50 DDX51 DDX55 DDX6 DDX60 DEAF1 DECR1 DECR2 DEF6 DEFB121 DEFB132 DEK DENND1C DENND2C DENND3 DENND4B DENND6B DENR DEPDC1B DEPP1 DEPTOR DERA DESI1
DESI2 DET1 DEXI DFFB DGAT1 DGAT2 DGCR6 DGKA DGKD DGKE DGKH DHFR DHODH DHRS12 DHRS13 DHRS4 DHRS4-AS1 DHRS4L1 DHRS7 DHTKD1 DHX29 DHX34 DHX35 DHX36 DHX8
DHX9 DIAPH1 DIAPH2 DIO3 DIP2A DIP2B DIPK1A DIPK2A DIRAS2 DIRAS3 DIRC3 DISP3 DKC1 DKK1 DKK2 DKKL1 DLEC1 DLEU1 DLEU2 DLG4 DLK2 DLL3 DLL4 DLX1 DLX2
DLX3 DMAC2 DMAC2L DMPK DMRTA1 DMTN DMXL2 DNAAF1 DNAAF2 DNAAF3 DNAAF5 DNAAF9 DNAH10 DNAH3 DNAH7 DNAI4 DNAJB14 DNAJB2 DNAJC11 DNAJC15 DNAJC16 DNAJC18 DNAJC22 DNAJC25 DNAJC25-GNG10
DNAJC6 DNAJC9 DNAJC9-AS1 DNASE1 DNLZ DNM1 DNM2 DNMBP DNMT3A DNMT3B DNPEP DNPH1 DOC2GP DOCK10 DOCK3 DOCK4 DOCK5 DOCK6 DOCK8 DOCK8-AS1 DOCK9 DOK2 DOP1A DPAGT1 DPEP3
DPF1 DPF2 DPF3 DPH1 DPH2 DPH7 DPP3 DPP4 DPP8 DPP9 DPY19L1 DPY19L2P3 DPYSL3 DPYSL4 DPYSL5 DRAM1 DRAP1 DRC10 DRC12 DRC2 DRC8 DRD1 DRD3 DROSHA DSE
DSEL DSN1 DSTN DTD1 DTL DTWD1 DTWD2 DTX4 DUS2 DUSP1 DUSP10 DUSP11 DUSP12 DUSP13B DUSP14 DUSP16 DUSP18 DUSP22 DUSP23 DUSP28 DUSP3 DUSP4 DUSP5 DUSP7 DUSP9
DUT DVL1 DYM DYNC1LI1 DYNC1LI2 DYNC2H1 DYNC2I1 DYNLL1 DYNLL2 DYNLRB2 DYNLT2 DYNLT2B DYNLT4 DYNLT5 DYRK1A DYRK2 DYRK3 DYSF DZIP1L E2F1 E2F2 E2F3 E2F5 E2F7 E4F1
EAF1 EAF2 EAPP EARS2 EBF1 EBF2 ECE2 ECHDC1 ECHDC2 ECI1 ECPAS ECSIT EDAR EDEM2 EDIL3 EDN1 EDN2 EEA1 EEF1A2 EEF1AKMT2 EEF1D EEF1DP3 EEF2 EEF2K EEIG1
EEIG2 EFCAB11 EFCAB13 EFEMP1 EFEMP2 EFHD1 EFHD2 EFNA4 EFNB1 EFNB2 EFR3B EGFEM1P EGLN2 EGR1 EGR2 EGR3 EGR4 EHBP1L1 EHD1 EHD2 EHD3 EHD4 EHHADH EHMT1 EI24
EID1 EID2 EID2B EIF1 EIF1AD EIF1B EIF2B2 EIF2B4 EIF2B5 EIF2D EIF2S1 EIF2S3 EIF3F EIF3G EIF3I EIF3J EIF4E EIF4E1B EIF4E2 EIF4EBP1 EIF4EBP2 EIF4EBP3 EIF5 EIF5B ELAC1
ELAPOR1 ELAPOR2 ELAVL3 ELF3 ELF5 ELFN1 ELFN2 ELK1 ELK4 ELL ELL2 ELL3 ELMO1 ELMO3 ELMOD1 ELMOD2 ELN ELOA ELOA2 ELOF1 ELOVL1 ELOVL2 ELOVL3 ELOVL4 ELOVL7
ELP1 ELP2 ELP5 ELP6 EMC6 EMC8 EMC9 EME2 EMID1 EMILIN1 EML1 EML3 EML5 EML6 EMP2 EMSY ENC1 ENDOD1 ENDOG ENDOV ENG ENHO ENKD1 ENO1 ENO1-AS1
ENOPH1 ENOSF1 ENOX1 ENPP1 ENTPD4 ENTPD5 ENTPD6 ENTPD7 ENY2 EOGT EOLA2 EOMES EP300 EP400 EPAS1 EPB41L2 EPB41L4A EPB41L4A-AS1 EPB41L4B EPB41L5 EPB42 EPC1 EPC2 EPCIP-AS1 EPHA1
EPHA2 EPHA4 EPHA6 EPHB1 EPHB2 EPHB3 EPHB4 EPHB6 EPHX1 EPHX3 EPHX4 EPM2AIP1 EPN1 EPN2 EPN3 EPO EPOP EPOR EPPIN EPPIN-WFDC6 EPRS1 ERAP1 ERBB2 ERBB3 ERBIN
ERC1 ERC2 ERCC4 ERCC5 ERCC6 ERI1 ERI2 ERLIN1 ERLIN2 ERMARD ERMN ERMP1 ERO1A ERP27 ERP29 ERRFI1 ESAM ESCO1 ESM1 ESPL1 ESPN ESR2 ESRP1 ESRRA ESS2
ESYT1 ESYT2 ETFB ETFDH ETHE1 ETS2 ETV1 ETV6 ETV7 EVA1C EVC EVC2 EVI5L EWSR1 EXD1 EXD3 EXO1 EXOC5 EXOG EXOSC1 EXOSC2 EXOSC3 EXOSC4 EXOSC6 EXOSC8
EXT1 EXT2 EXTL3 EYA3 EYA4 EZH1 EZR F10 F11R F13B F2R F2RL1 F3 F5 FA2H FAABTP FABP5 FABP6 FADS1 FADS2 FADS3 FAF2 FAHD1 FAHD2A FAIM
FAM107A FAM107B FAM111A FAM111B FAM117A FAM120A FAM120AOS FAM124A FAM131C FAM133B FAM135A FAM13B FAM151B FAM156A FAM161B FAM162A FAM167A FAM167B FAM168A FAM171A1 FAM171A2 FAM171B FAM177B FAM184A FAM193B
FAM194C FAM199X FAM201A FAM204A FAM20C FAM215A FAM216A FAM217B FAM220A FAM221A FAM222A FAM225A FAM225B FAM227B FAM229B FAM234A FAM234B FAM241A FAM241B FAM24B FAM24B-CUZD1 FAM32A FAM3C FAM43A FAM47E-STBD1
FAM50B FAM53A FAM53B FAM66B FAM66C FAM76A FAM76B FAM78A FAM78B FAM86HP FAM89B FAM8A1 FANCA FANCC FANCF FANCI FANCM FAR1 FARP1 FARP2 FARS2 FASN FASTKD3 FASTKD4 FAT4
FAXC FBH1 FBL FBLN1 FBN1 FBN2 FBXL13 FBXL14 FBXL19-AS1 FBXL7 FBXL8 FBXL9P FBXO11 FBXO16 FBXO17 FBXO24 FBXO30 FBXO31 FBXO33 FBXO34 FBXO4 FBXO41 FBXO42 FBXO43 FBXO45
FBXO46 FBXO48 FBXO6 FBXO7 FBXO9 FBXW5 FCHO2 FCHSD2 FCN3 FDPS FDX1 FDXACB1 FECH FEM1A FEM1B FEN1 FER FERMT1 FERMT2 FERMT3 FES FFAR1 FGD6 FGF1 FGF14-IT1
FGF18 FGF19 FGF2 FGF20 FGF7 FGF8 FGF9 FGFBP2 FGFBP3 FGFR1 FGFR4 FHIP1A FHIP2A FHIP2B FHOD1 FHOD3 FIBCD1 FIBP FICD FIG4 FIGLA FIGN FIMP1 FIP1L1 FIS1
FITM2 FJX1 FKBP10 FKBP11 FKBP1A FKBP1A-SDCBP2 FKBP3 FKBP7 FLI1 FLJ13224 FLJ21408 FLJ25758 FLJ33534 FLJ36777 FLJ42351 FLJ42393 FLJ42627 FLJ44511 FLJ45513 FLNA FLNB FLOT2 FLRT2 FLRT3 FLT1
FLT3LG FLVCR2 FLYWCH2 FMC1 FMN2 FMNL2 FMNL3 FMO4 FNBP1 FNDC1 FNDC3A FNDC3B FNDC5 FNDC8 FNIP1 FNIP2 FNTB FOS FOSB FOSL1 FOSL2 FOXA1 FOXA2 FOXA3 FOXC1
FOXC2 FOXD1 FOXD2 FOXE1 FOXF1 FOXJ2 FOXK1 FOXL2 FOXL2NB FOXM1 FOXN2 FOXN3 FOXO1 FOXO3 FOXP1 FOXQ1 FOXS1 FRA10AC1 FRAT1 FRAT2 FRG1 FRG1BP FRK FRMD3 FRMD5
FRMD6-AS1 FRMPD1 FRMPD4 FRS2 FRS3 FRY FRYL FSBP FSCN1 FSCN2 FSD1L FSIP2 FST FSTL3 FSTL4 FTCDNL1 FTO FTSJ1 FTSJ3 FTX FUBP1 FUCA1 FUCA2 FUNDC1 FUT2BP
FUT4 FUT8 FUZ FXN FXR1 FXR2 FXYD3 FXYD5 FXYD7 FYB2 FYN FYTTD1 FZD1 FZD4 FZD5 FZD7 FZD8 G3BP1 G6PC3 GAA GAB1 GAB2 GAB3 GABBR2 GABPA
GABPB2 GABRA5 GABRB1 GAD1 GADD45B GADD45G GAK GAL3ST4 GALK1 GALNS GALNT10 GALNT11 GALNT12 GALNT14 GALNT16 GALNT18 GALNT2 GALNT4 GALNT7 GALR2 GALT GAMT GAN GAPVD1 GAREM1
GAREM2 GARIN1A GAS1 GAS2L1 GAS6 GASK1B GATA3 GATA6 GATAD1 GATAD2A GATB GATD3 GATM GBA1 GBA1LP GBE1 GBX1 GBX2 GCFC2 GCG GCH1 GCHFR GCLC GCLM GDAP1L1
GDAP2 GDE1 GDF1 GDF10 GDF11 GDF15 GDF5 GDF6 GDF7 GDF9 GDI2 GDNF GDPD1 GDPD2 GDPD3 GDPD5 GDPGP1 GEM GEMIN4 GEMIN7 GEMIN8P4 GET4 GFER GFI1 GFI1B
GFM1 GFM2 GFOD1 GFPT2 GFRA1 GGA1 GGA2 GGA3 GGACT GGCX GGH GGNBP1 GGNBP2 GGPS1 GGT6 GGT7 GGTA1P GGTLC2 GH1 GH2 GHITM GHR GHRLOS GID4 GIGYF1
GIMAP5 GINM1 GINS4 GIPC3 GIT1 GJC2 GJC3 GJD3 GK5 GKAP1 GLA GLB1L GLB1L3 GLCE GLI1 GLI3 GLIPR1L1 GLIPR1L2 GLIPR2 GLIS2 GLIS3 GLMN GLOD5 GLRA1 GLRA2
GLRX2 GLRX5 GLTP GLTPD2 GLUD1 GLUL GLYR1 GMDS GMFB GMIP GMPPA GMPR GMPS GNA14 GNAI1 GNAI2 GNAS GNAS-AS1 GNAT1 GNAZ GNB1 GNB1L GNG11 GNG5 GNPDA1
GNPDA2 GNPTAB GOLGA1 GOLGA5 GOLGB1 GOLIM4 GOLM1 GOLM2 GOLPH3 GOLPH3L GOLT1A GON7 GOPC GORASP2 GOSR1 GOT2 GP1BB GPAA1 GPALPP1 GPAT4 GPATCH2 GPATCH4 GPBP1L1 GPC1 GPC6
GPCPD1 GPER1 GPHN GPKOW GPN3 GPR108 GPR137C GPR142 GPR146 GPR150 GPR155 GPR156 GPR157 GPR160 GPR17 GPR173 GPR176 GPR3 GPR35 GPR37 GPR37L1 GPR39 GPR55 GPR62 GPR68
GPR88 GPRASP1 GPRASP2 GPRC5A GPRC5B GPRIN1 GPSM2 GPT2 GPX4 GPX8 GRAMD1C GRB10 GRB2 GREB1L GRHL1 GRIA1 GRIA4 GRIK2 GRIK4 GRIN2A GRIN2C GRIN2D GRIN3B GRK2 GRK4
GRK5 GRM2 GRM8 GRN GRPEL2 GRPR GRSF1 GRWD1 GSDMB GSDME GSE1 GSG1L GSPT1 GSR GSS GSTA4 GSTO1 GSTP1 GSTZ1 GTF2E2 GTF2F1 GTF2F2 GTF2H2C GTF2H2C_2 GTF2I
GTF3A GTF3C2 GTPBP1 GTPBP10 GTPBP4 GTPBP8 GTSE1 GTSE1-DT GUCY1A2 GUCY1B1 GUCY2EP GUK1 GULP1 GUSBP1 GUSBP15 GUSBP2 GUSBP4 GUSBP5 GXYLT1 GXYLT2 GYG1 GYS1 H1-1 H1-10 H1-10-AS1
H1-2 H19 H2AC20 H2AC21 H2AC25 H2AC4 H2AC8 H2AX H2AZ1 H2AZ2 H2BC21 H2BC26 H2BC8 H2BC9 H3-3A H3-3B H3C1 H3C10 H3C11 H3C2 H3C3 H3C6 H3C7 H3P6 H4C1
H4C13 H4C16 H4C2 H4C3 H4C4 H4C5 H6PD HACD1 HACD2 HACD3 HACE1 HACL1 HACL2 HADHA HADHB HAGH HAO2 HAPLN1 HAPLN2 HAPLN3 HAPSTR1 HARBI1 HARS1 HARS2 HAS2

Gene set: CTCF_IMR-90_hg19_1
